Organism: Drosophila melanogaster
Source: FlyEnrichr library GO Biological Process GeneRIF
Set type: genes linked to the term through PubMed papers that mention both

Genes (14):
dally Sr-CI Vps35 Ack TfAP-2 Syt1 Rme-8 Pdf AP-2alpha lqf dpp Arr2 dock numb

Gene set: receptor-mediated endocytosis (GO:0006898)
